Organism: Danio rerio
Source: Gene Ontology annotations
Aspect: biological process
Evidence codes: IEA electronic annotation

Genes annotated directly (1):
- vps35 (VPS35 retromer complex component): involved in, IEA

Further genes annotated to more specific terms (5):
- rab11a (RAB11a, member RAS oncogene family)
- lrrc7 (leucine rich repeat containing 7)
- scrib (scribble planar cell polarity protein)
- erbin (erbb2 interacting protein)
- grip1 (glutamate receptor interacting protein 1)

GO term: neurotransmitter receptor transport, endosome to plasma membrane
The directed movement of neurotransmitter receptor from the endosome to the plasma membrane in transport vesicles.
Identifier: GO:0099639
Parent terms: is a neurotransmitter receptor transport to plasma membrane; is a endosome to plasma membrane protein transport
Child terms with annotated genes: neurotransmitter receptor transport, endosome to postsynaptic membrane (5)
